GO term: L-tryptophan 2,3-dioxygenase activity
Species: Mus musculus
Database: Gene Ontology annotations
Description: Catalysis of the reaction: L-tryptophan + O2 = N-formyl-L-kynurenine.
Identifier: GO:0004833
Synonyms: indoleamine-pyrrole 2,3-dioxygenase activity; tryptophan 2,3-dioxygenase activity
Parent terms: is a oxidoreductase activity, acting on single donors with incorporation of molecular oxygen, incorporation of two atoms of oxygen
Aspect: molecular function
Evidence codes: IBA biological aspect of ancestor; IDA direct assay; IEA electronic annotation; IMP mutant phenotype; ISO sequence orthology; ISS sequence or structural similarity

Genes annotated directly (3):
- Ido1 (indoleamine 2,3-dioxygenase 1): enables, IDA PMID:11751753; IDA (part of L-tryptophan catabolic process) PMID:11751753; IBA; IEA; 1 more
- Ido2 (indoleamine 2,3-dioxygenase 2): enables, IBA; IEA
- Tdo2 (tryptophan 2,3-dioxygenase): enables, IMP (part of L-tryptophan catabolic process) PMID:19323847; IDA (occurs in cytosol) PMID:29959909; IEA; ISS; 2 more
